Organism: Homo sapiens
Source: DSigDB
Evidence: approved drug, PubChem bioassay activity

Targets (11):
- SCN1A (sodium voltage-gated channel alpha subunit 1)
- SCN7A (sodium voltage-gated channel alpha subunit 7)
- SCN11A (sodium voltage-gated channel alpha subunit 11)
- SCN2A (sodium voltage-gated channel alpha subunit 2)
- RAD52 (RAD52 DNA repair protein)
- SCN9A (sodium voltage-gated channel alpha subunit 9)
- SCN10A (sodium voltage-gated channel alpha subunit 10)
- SCN8A (sodium voltage-gated channel alpha subunit 8)
- SCN5A (sodium voltage-gated channel alpha subunit 5)
- SCN3A (sodium voltage-gated channel alpha subunit 3)
- SCN4A (sodium voltage-gated channel alpha subunit 4)

Compound: PROCAINE HYDROCHLORIDE
